GO term: molybdenum cofactor sulfurtransferase activity
Species: Homo sapiens
Database: Gene Ontology annotations
Description: Catalysis of the reaction: AH2 + L-cysteine + Mo-molybdopterin = A + H2O + L-alanine + thio-Mo-molybdopterin.
Identifier: GO:0008265
Synonyms: Mo-molybdopterin cofactor sulfurase activity; Mo-molybdopterin cofactor sulphurase activity; molybdopterin cofactor sulfurase activity; molybdopterin synthase sulfurylase activity
Parent terms: is a sulfurtransferase activity
Aspect: molecular function
Evidence codes: IBA biological aspect of ancestor; IDA direct assay; IEA electronic annotation; IMP mutant phenotype; TAS traceable author statement

Genes annotated directly (1):
- MOCOS (molybdenum cofactor sulfurase): enables, IMP PMID:11302742; IDA PMID:34356852; TAS; IEA; 1 more
